GO term: negative regulation of nuclear receptor-mediated glucocorticoid signaling pathway
Species: Gallus gallus
Database: Gene Ontology annotations
Description: Any process that stops, prevents or reduces the frequency, rate or extent of nuclear receptor-mediated glucocorticoid signaling pathway.
Identifier: GO:2000323
Synonyms: negative regulation of glucocorticoid receptor signaling pathway; negative regulation of glucocorticoid receptor signalling pathway
Parent terms: is a negative regulation of intracellular steroid hormone receptor signaling pathway; is a regulation of nuclear receptor-mediated glucocorticoid signaling pathway
Regulates: negatively regulates nuclear receptor-mediated glucocorticoid signaling pathway
Aspect: biological process
Evidence codes: IEA electronic annotation

Genes annotated directly (2):
- CLOCK (clock circadian regulator): involved in, IEA
- CRY2 (cryptochrome circadian regulator 2): involved in, IEA
